microRNA set: regulation of epithelial cell migration (GO:0010632)
Species: Homo sapiens
Database: miEAA, GO Annotations indirect mature

microRNAs (104):
- hsa-let-7c-5p
- hsa-let-7e-5p
- hsa-miR-1-3p
- hsa-miR-1199-5p
- hsa-miR-122-5p
- hsa-miR-125a-5p
- hsa-miR-1262
- hsa-miR-1301-3p
- hsa-miR-1343-3p
- hsa-miR-135a-5p
- hsa-miR-138-5p
- hsa-miR-146a-3p
- hsa-miR-16-5p
- hsa-miR-181a-5p
- hsa-miR-186-5p
- hsa-miR-192-5p
- hsa-miR-193a-3p
- hsa-miR-19a-3p
- hsa-miR-19a-5p
- hsa-miR-19b-1-5p
- hsa-miR-19b-2-5p
- hsa-miR-19b-3p
- hsa-miR-203a-3p
- hsa-miR-203b-3p
- hsa-miR-205-5p
- hsa-miR-2052
- hsa-miR-21-5p
- hsa-miR-215-5p
- hsa-miR-218-5p
- hsa-miR-222-3p
- hsa-miR-224-5p
- hsa-miR-23b-3p
- hsa-miR-25-3p
- hsa-miR-296-3p
- hsa-miR-3074-5p
- hsa-miR-30a-5p
- hsa-miR-30d-5p
- hsa-miR-31-5p
- hsa-miR-3133
- hsa-miR-3190-5p
- hsa-miR-32-5p
- hsa-miR-320e
- hsa-miR-335-5p
- hsa-miR-33a-5p
- hsa-miR-33b-5p
- hsa-miR-34a-5p
- hsa-miR-363-3p
- hsa-miR-367-3p
- hsa-miR-3672
- hsa-miR-3675-3p
- hsa-miR-375-3p
- hsa-miR-379-5p
- hsa-miR-383-3p
- hsa-miR-3944-5p
- hsa-miR-4325
- hsa-miR-4504
- hsa-miR-454-5p
- hsa-miR-4684-5p
- hsa-miR-4694-3p
- hsa-miR-4700-3p
- hsa-miR-4701-3p
- hsa-miR-4744
- hsa-miR-4766-5p
- hsa-miR-4773
- hsa-miR-4786-5p
- hsa-miR-505-5p
- hsa-miR-508-5p
- hsa-miR-514a-3p
- hsa-miR-514b-3p
- hsa-miR-543
- hsa-miR-548q
- hsa-miR-6079
- hsa-miR-6124
- hsa-miR-615-3p
- hsa-miR-651-3p
- hsa-miR-6512-3p
- hsa-miR-6513-3p
- hsa-miR-652-5p
- hsa-miR-661
- hsa-miR-671-5p
- hsa-miR-6720-5p
- hsa-miR-6736-5p
- hsa-miR-6742-3p
- hsa-miR-6751-3p
- hsa-miR-6776-5p
- hsa-miR-6783-3p
- hsa-miR-6807-5p
- hsa-miR-6828-5p
- hsa-miR-6849-3p
- hsa-miR-6864-3p
- hsa-miR-6874-5p
- hsa-miR-7-5p
- hsa-miR-7152-5p
- hsa-miR-7156-3p
- hsa-miR-7158-3p
- hsa-miR-766-3p
- hsa-miR-769-5p
- hsa-miR-7703
- hsa-miR-7850-5p
- hsa-miR-8083
- hsa-miR-92a-3p
- hsa-miR-92b-3p
- hsa-miR-93-5p
- hsa-miR-941
